Organism: Danio rerio
Source: Gene Ontology annotations
Aspect: biological process
Evidence codes: IBA biological aspect of ancestor; IEA electronic annotation; IGI genetic interaction; IMP mutant phenotype; ISS sequence or structural similarity

Genes annotated directly (17):
- angptl8 (angiopoietin like 8): involved in, IEA; IBA
- igf1 (insulin like growth factor 1): acts upstream of or within, IMP PMID:35966057
- ldlra (low density lipoprotein receptor a): acts upstream of or within, IMP PMID:30219383
- lepb (leptin b): acts upstream of or within, IMP PMID:33705349
- mtor (mechanistic target of rapamycin kinase): involved in, IEA
- ncoa2 (nuclear receptor coactivator 2): involved in, ISS
- noc3l (NOC3-like DNA replication regulator): acts upstream of or within, IMP PMID:19097072
- prkaa1 (protein kinase, AMP-activated, alpha 1 catalytic subunit): acts upstream of or within, IMP PMID:34383941
- psap (prosaposin): involved in, IEA
- rnf213a (ring finger protein 213a): involved in, ISS
- rpgra (retinitis pigmentosa GTPase regulator a): acts upstream of or within, IMP PMID:41288322
- scd (stearoyl-CoA desaturase (delta-9-desaturase)): acts upstream of or within, IMP PMID:37068693
- stat5a (signal transducer and activator of transcription 5a): acts upstream of or within, IMP PMID:36995466
- tango2 (transport and golgi organization 2 homolog (Drosophila)): acts upstream of or within, IMP PMID:37577943
- tesmin (testis expressed metallothionein like protein): acts upstream of or within, IMP PMID:35293264
- tlcd3ba (TLC domain containing 3Ba): acts upstream of or within, IGI with ZFIN:ZDB-GENO-240603-7 PMID:34984324; IGI with ZFIN:ZDB-GENO-240603-8 PMID:34984324
- tlcd3bb (TLC domain containing 3Bb): acts upstream of or within, IGI with ZFIN:ZDB-GENO-240603-7 PMID:34984324; IGI with ZFIN:ZDB-GENO-240603-8 PMID:34984324

Further genes annotated to more specific terms (41):
- si:ch1073-406l10.2 (si:ch1073-406l10.2)
- fgf1a (fibroblast growth factor 1a)
- lef1 (lymphoid enhancer binding factor 1)
- samhd1a (SAM domain and HD domain 1a)
- cpt1ab (carnitine palmitoyltransferase 1Ab (liver))
- ddit3 (DNA damage inducible transcript 3)
- pparda (peroxisome proliferator-activated receptor delta a)
- crebl2 (cAMP responsive element binding protein like 2)
- si:dkey-229b18.3 (si:dkey-229b18.3)
- bckdk (branched chain keto acid dehydrogenase kinase)
- mboat7 (membrane bound O-acyltransferase domain containing 7)
- mid1ip1a (MID1 interacting protein 1a)
- etfbkmt (electron transfer flavoprotein subunit beta lysine methyltransferase)
- ctdnep1a (CTD nuclear envelope phosphatase 1a)
- cyp11a1.2 (cytochrome P450 family 11 subfamily A member 1, tandem duplicate 2)
- erlin1
- apoc1 (apolipoprotein C1)
- mid1ip1b (MID1 interacting protein 1b)
- nkx1-2a (NK1 homeobox 2a)
- ctdnep1b (CTD nuclear envelope phosphatase 1b)
- ptpmt1 (protein tyrosine phosphatase mitochondrial 1)
- kdm1a (lysine demethylase 1a)
- scap (SREBF chaperone)
- dnajc19 (DnaJ heat shock protein family (Hsp40) member C19)
- fgfr4 (fibroblast growth factor receptor 4)
- pdk1 (pyruvate dehydrogenase kinase, isozyme 1)
- tysnd1 (trypsin like peroxisomal matrix peptidase 1)
- pparaa (peroxisome proliferator-activated receptor alpha a)
- yy1b (YY1 transcription factor b)
- cpt1aa (carnitine palmitoyltransferase 1Aa (liver))
- pnpla2 (patatin-like phospholipase domain containing 2)
- mpv17 (mitochondrial inner membrane protein MPV17)
- cyp19a1a (cytochrome P450 family 19 subfamily A member 1a)
- star (steroidogenic acute regulatory protein)
- pdk3a (pyruvate dehydrogenase kinase, isozyme 3a)
- abhd5b (abhydrolase domain containing 5, lysophosphatidic acid acyltransferase b)
- cnep1r1 (CTD nuclear envelope phosphatase 1 regulatory subunit 1)
- tle3a (TLE family member 3, transcriptional corepressor a)
- apc (APC regulator of WNT signaling pathway)
- hmx4 (H6 family homeobox 4)
- erlin2

GO term: regulation of lipid metabolic process
Any process that modulates the frequency, rate or extent of the chemical reactions and pathways involving lipids.
Identifier: GO:0019216
Synonyms: regulation of lipid metabolism
Parent terms: is a regulation of primary metabolic process
Regulates: regulates lipid metabolic process
Child terms with annotated genes: regulation of fatty acid metabolic process (12); regulation of steroid metabolic process (9); regulation of isoprenoid metabolic process (5); negative regulation of lipid metabolic process (4); positive regulation of lipid metabolic process (13); regulation of lipid biosynthetic process (23); regulation of lipid catabolic process (8); regulation of triglyceride metabolic process (7); regulation of phospholipid metabolic process (2)
